Organism: Mus musculus
Source: miEAA, NPInter mature

microRNAs (2):
- mmu-miR-6240
- mmu-miR-690

microRNA set: Rnu12
